Organism: Homo sapiens
Source: miEAA, NPInter mature

microRNAs (5):
hsa-miR-668-3p hsa-miR-3064-3p hsa-miR-3184-3p hsa-miR-423-5p hsa-miR-193b-3p

microRNA set: NONHSAG042754
